Regulation of Hemopoiesis (GO:1903706)
Homo sapiens, Enrichr library GO Biological Process 2026

Set type: genes annotated to a Gene Ontology biological process
Resource: http://www.geneontology.org/

Genes (17):
BRPF1 PURB THPO KAT6A BRPF3 GFI1B MPL NOTCH2 IL17D ING5 SIGLEC15 MEAF6 KAT6B PTN MAFB MYSM1 BRD1
